Organism: Homo sapiens
Source: miEAA, GO Annotations indirect mature

microRNAs (68):
- hsa-miR-1227-5p
- hsa-miR-1236-3p
- hsa-miR-126-3p
- hsa-miR-1277-5p
- hsa-miR-128-1-5p
- hsa-miR-128-2-5p
- hsa-miR-1292-3p
- hsa-miR-1296-3p
- hsa-miR-1306-5p
- hsa-miR-150-5p
- hsa-miR-190a-3p
- hsa-miR-214-5p
- hsa-miR-216a-5p
- hsa-miR-222-3p
- hsa-miR-296-5p
- hsa-miR-30a-5p
- hsa-miR-3147
- hsa-miR-3149
- hsa-miR-3151-5p
- hsa-miR-3157-5p
- hsa-miR-3194-5p
- hsa-miR-324-5p
- hsa-miR-331-3p
- hsa-miR-335-5p
- hsa-miR-338-3p
- hsa-miR-345-3p
- hsa-miR-34a-5p
- hsa-miR-378j
- hsa-miR-411-5p
- hsa-miR-4320
- hsa-miR-4425
- hsa-miR-450b-3p
- hsa-miR-4530
- hsa-miR-4691-3p
- hsa-miR-4691-5p
- hsa-miR-4753-3p
- hsa-miR-4768-5p
- hsa-miR-4782-5p
- hsa-miR-4786-3p
- hsa-miR-5011-5p
- hsa-miR-5089-5p
- hsa-miR-518c-5p
- hsa-miR-5706
- hsa-miR-615-3p
- hsa-miR-6513-5p
- hsa-miR-6515-3p
- hsa-miR-6728-5p
- hsa-miR-6729-3p
- hsa-miR-6748-3p
- hsa-miR-6749-3p
- hsa-miR-6758-3p
- hsa-miR-6762-5p
- hsa-miR-6792-3p
- hsa-miR-6801-3p
- hsa-miR-6807-5p
- hsa-miR-6809-3p
- hsa-miR-6810-3p
- hsa-miR-6832-5p
- hsa-miR-6833-3p
- hsa-miR-6839-5p
- hsa-miR-6845-5p
- hsa-miR-6849-3p
- hsa-miR-6858-3p
- hsa-miR-6875-3p
- hsa-miR-769-3p
- hsa-miR-7843-3p
- hsa-miR-7977
- hsa-miR-874-5p

microRNA set: myosin VI binding (GO:0070853)
